negative regulation of matrix metallopeptidase secretion (GO:1904465)
Homo sapiens, miEAA, GO Annotations indirect mature

microRNAs (23):
- hsa-miR-1260b
- hsa-miR-532-3p
- hsa-miR-6817-3p
- hsa-miR-6875-3p
- hsa-miR-4768-5p
- hsa-miR-4659b-3p
- hsa-miR-4753-3p
- hsa-miR-1260a
- hsa-miR-4659a-3p
- hsa-miR-511-5p
- hsa-miR-1224-3p
- hsa-miR-5691
- hsa-miR-942-5p
- hsa-miR-130b-5p
- hsa-miR-3679-3p
- hsa-miR-6885-3p
- hsa-miR-6833-3p
- hsa-miR-6805-3p
- hsa-miR-3121-5p
- hsa-miR-630
- hsa-miR-6873-3p
- hsa-miR-7110-3p
- hsa-miR-6830-3p
